Organism: Danio rerio
Source: FishEnrichr library GO Biological Process 2018
Set type: genes annotated to a Gene Ontology biological process

Genes (19):
cnot3a, ormdl3, samd4a, fxr1, cnot9, zar1, cnot10, cnot3b, rpl13a, cnot1, si:zfos-1192g2, fxr2, cnot7, cnot8, ormdl2, ormdl1, cnot2, mrpl13, fmr1

Gene set: negative regulation of cellular amide metabolic process (GO:0034249)
